microRNA set: NLGN4X
Species: Homo sapiens
Database: miEAA, NPInter mature

microRNAs (12):
- hsa-miR-23a-3p
- hsa-miR-300
- hsa-miR-205-3p
- hsa-miR-539-5p
- hsa-miR-23b-3p
- hsa-miR-381-3p
- hsa-miR-130a-3p
- hsa-miR-3123
- hsa-miR-3164
- hsa-miR-508-3p
- hsa-miR-577
- hsa-miR-34b-3p
